secretion
Mus musculus, Gene Ontology annotations

The controlled release of a substance by a cell or a tissue.

Identifier: GO:0046903
Parent terms: is a transport
Child terms with annotated genes: histamine secretion (14); peptide secretion (89); body fluid secretion (75); canalicular bile acid transport (6); icosanoid secretion (29); secretion by cell (429); secretion by tissue (29); acid secretion (36); surfactant secretion (4)
Aspect: biological process
Further genes annotated only to more specific terms: 559
Evidence codes: IBA biological aspect of ancestor; IDA direct assay; IEA electronic annotation; IMP mutant phenotype; ISO sequence orthology

Genes annotated directly (5):
- Fbln5 (fibulin 5): involved in, IEA; ISO
- Ca9 (carbonic anhydrase 9): acts upstream of or within, IMP PMID:16217040
- Ca2 (carbonic anhydrase 2): acts upstream of or within, IMP PMID:16217040
- Ptges2 (prostaglandin E synthase 2): acts upstream of or within, IDA PMID:16217040
- Unc13d (unc-13 homolog D): involved in, IBA
